# pericyte

Organism: Homo sapiens
Source: TISSUES (Jensen lab), knowledge channel; confidence from 1 to 5
Aspect: BrendaTissueOBO

One of the peculiar elongated cells with the power of contraction, found wrapped about the outside of precapillary arterioles, postcapillary venules, and capillaries.

Genes annotated directly (1):
- KLF6 (KLF transcription factor 6): confidence 4, UniProtKB-RC

Identifier: BTO:0002441
Parent terms: part of vascular system
Child terms with annotated genes: hepatic stellate cell (1)
